Organism: Homo sapiens
Source: Enrichr library Rare Diseases GeneRIF ARCHS4 Predictions
Set type: genes associated with a disease
Resource: https://www.ncbi.nlm.nih.gov/gene/about-generif

Genes (200):
AARS1, ABL1, ACTN4, AHCY, AKT1, AKT1S1, ALDOA, ANAPC2, ANKRD52, AP1S1, AP2B1, AP2M1, AP3D1, APH1A, ARF3, ARHGEF2, ATAD3A, ATP1A1, ATXN2L, ATXN7L3, BAG6, BLTP2, BSG, CALR, CAPNS1,
CARM1, CCAR2, CCDC47, CCT7, CDC37, CDC42BPB, CDK16, CENPB, CERS2, CHERP, CHTF8, CIZ1, CLPTM1, CLUH, CMTR1, CNOT3, COPA, COPG1, DCAF15, DDB1, DHX37, DHX38, DNAJC5, EEF2, EIF3B,
EIF3C, EIF4G1, EIF4H, ERF, FAM168B, FLII, FLOT1, GANAB, GARS1, GATAD2A, GBF1, GCN1, GLYR1, GNB1, GNB2, GNL1, GRINA, GTF2H4, GTF3C1, HDGF, HDLBP, HIRA, HK1, HNRNPL, HNRNPUL1,
HNRNPUL2, HSPA9, HYOU1, ILRUN, INCENP, INTS1, IRAK1, ISOC2, ISY1-RAB43, KDM5C, KHSRP, KIFC1, KLC2, KLF16, LARP1, LASP1, LMNB2, LONP1, LRRC59, MAP4, MGAT4B, MINK1, MOGS, MYBBP1A, NACC1,
NDST1, NELFB, NFE2L1, NOC2L, NOMO1, NOMO2, NOP9, NUCB1, OGDH, P4HB, PACSIN2, PBX2, PCYT2, PDIA4, PES1, PFKP, PGAM1, PHF19, PICALM, PKM, PLEKHM2, PLOD3, POM121, PPP5C, PRKACA,
PRKCSH, PRPF19, PRPF8, PRRC2A, PSMD3, PTBP1, PTPA, PTPN23, PYCR1, RAB1B, RAB35, RAB5C, RAD23B, RANGAP1, RAVER1, RNF187, RNF40, RP11-343C2.11, RPN1, RUSF1, SART1, SBF1, SCAF1, SCYL1, SDF4,
SEC24C, SEC61A1, SENP3, SEPTIN9, SGTA, SH3BP5L, SHMT2, SKIC2, SLC1A5, SLC27A4, SLC39A7, SLC4A2, SMG5, SMPD4, SND1, SREBF2, SSRP1, STIP1, STRN4, SUPT5H, SUPT6H, SURF4, SZRD1, TAF15, TAOK2,
TBC1D9B, TFE3, TKT, TM9SF4, TMED9, TMEM63B, TOMM20, TPD52L2, TRAF7, TRAP1, TRIM28, U2AF2, UBA1, UPF1, USP19, USP5, VARS1, VCP, WDR5, XAB2, XPOT, YBX1, YKT6, ZC3H7B, ZDHHC5

Set: Inherited peripheral neuropathy
